agammaglobulinemia 7
Rattus norvegicus, Alliance of Genome Resources disease annotations

An agammaglobulinemia that has material basis in homozygous mutation in the PIK3R1 gene on chromosome 5q13.

Identifier: DOID:0081139
Synonyms: Agammaglobulinemia 7, Autosomal Recessive; AGAMMAGLOBULINEMIA, AUTOSOMAL RECESSIVE, DUE TO PIK3R1 DEFECT; AGM7
Parent terms: is a autosomal recessive disease; is a agammaglobulinemia
Evidence codes: IEA electronic annotation

Associated genes (1):
- Pik3r1 (phosphoinositide-3-kinase regulatory subunit 1): implicated via orthology, IEA based on PIK3R1 (Hsa)
